# MP_SMALL_ZYGOMATIC_BONE

Organism: Mus musculus
Source: MSigDB 2026.2.Mm, Mammalian Phenotype Ontology

reduced size of the quadrilateral bone that forms the prominence of the cheek

Members (8):
- Gja1 (gap junction protein, alpha 1)
- Hras (Hras proto-oncogene, GTPase)
- Six1 (sine oculis-related homeobox 1)
- Ednra (endothelin receptor type A)
- Tmem107 (transmembrane protein 107)
- Gata3 (GATA binding protein 3)
- Alx1 (ALX homeobox 1)
- Tfap2a (transcription factor AP-2, alpha)

Exact source: MP:0004468
